Disease: Other sphingolipidosis
Species: Homo sapiens
Database: DisGeNET, all sources
UMLS: C0348489
Class: Disease or Syndrome

Score 0.1 to 0.3 (7):
- GBA1 (glucosylceramidase beta 1)
- MPZ (myelin protein zero)
- NPC1 (NPC intracellular cholesterol transporter 1)
- SOX10 (SRY-box transcription factor 10)
- EIF2B4 (eukaryotic translation initiation factor 2B subunit delta)
- EIF2B5 (eukaryotic translation initiation factor 2B subunit epsilon)
- GJC2 (gap junction protein gamma 2)
